Treacher Collins syndrome 4
Rattus norvegicus, Rat Genome Database disease ontology annotations

A Treacher Collins syndrome that is characterized by craniofacial dysmorphisms including downslanting palpebral fissures, malar and mandibular hypoplasia, and microtia and that has material basis in heterozygous mutation in the POLR1B gene on chromosome 2q14.

Identifier: DOID:0080792
Synonyms: POLR1B-RELATED CONDITION; TCS4
Parent terms: is a Treacher Collins syndrome
Evidence codes: ISO sequence orthology

Genes annotated directly (1):
- Polr1b (RNA polymerase I subunit B): ISO from OMIM; ISO from ClinVar PMID:25741868
